Organism: Bos taurus
Source: Gene Ontology annotations
Aspect: cellular component
Further genes annotated only to more specific terms: 584
Evidence codes: IDA direct assay; IEA electronic annotation; ISS sequence or structural similarity

Genes annotated directly (1):
- TMEM184A (transmembrane protein 184A): located in, IDA PMID:26769966; IEA

Genes annotated directly: located in, IEA; ISS (8):
SCNN1B ANXA1 RAB13 DYSF GABRA2 VOPP1 ECE2 SNX17

Genes annotated directly: located in, IEA (91):
- CLTC (clathrin heavy chain)
- FER1L5 (fer-1 like family member 5)
- DISP3 (dispatched RND transporter family member 3)
- CADPS2 (calcium dependent secretion activator 2)
- VAMP1
- ZPLD1 (zona pellucida like domain containing 1)
- ABCA13 (ATP binding cassette subfamily A member 13)
- SLC2A8 (solute carrier family 2 member 8)
- RAB39A (RAB39A, member RAS oncogene family)
- ATP7A (ATPase copper transporting alpha)
- SNX22 (sorting nexin 22)
- VAMP4
- C2CD5 (C2 calcium dependent domain containing 5)
- WHAMM (WASP homolog associated with actin, golgi membranes and microtubules)
- MARCHF1 (membrane associated ring-CH-type finger 1)
- ANKRD27 (ankyrin repeat domain 27)
- APPL2 (adaptor protein, phosphotyrosine interacting with PH domain and leucine zipper 2)
- SPIRE1 (spire type actin nucleation factor 1)
- CLTB (clathrin light chain B)
- RAB11FIP3 (RAB11 family interacting protein 3)
- ABCA3 (ATP binding cassette subfamily A member 3)
- SNX9 (sorting nexin 9)
- APPBP2 (amyloid beta precursor protein binding protein 2)
- JMY (junction mediating and regulatory protein, p53 cofactor)
- TRIM72 (tripartite motif containing 72)
- GPER1 (G protein-coupled estrogen receptor 1)
- TYRP1 (tyrosinase related protein 1)
- SPPL2A (signal peptide peptidase like 2A)
- SLC30A2 (solute carrier family 30 member 2)
- RAP2B (RAP2B, member of RAS oncogene family)
- ATP6AP1 (ATPase H+ transporting accessory protein 1)
- TOR1A (torsin family 1 member A)
- KIFC3 (kinesin family member C3)
- MYOF (myoferlin)
- RAB4A (RAB4A, member RAS oncogene family)
- SLC30A3 (solute carrier family 30 member 3)
- TRPM2 (transient receptor potential cation channel subfamily M member 2)
- NSG1 (neuronal vesicle trafficking associated 1)
- SLC12A2 (solute carrier family 12 member 2)
- ATP8A1 (ATPase phospholipid transporting 8A1)
- CALY (calcyon neuron specific vesicular protein)
- PACSIN1 (protein kinase C and casein kinase substrate in neurons 1)
- SNX19 (sorting nexin 19)
- SORCS2 (sortilin related VPS10 domain containing receptor 2)
- ZDHHC17 (zinc finger DHHC-type palmitoyltransferase 17)
- NDE1 (nudE neurodevelopment protein 1)
- AQP5 (aquaporin 5)
- RAB14 (RAB14, member RAS oncogene family)
- SH3KBP1 (SH3 domain containing kinase binding protein 1)
- AP3M1 (adaptor related protein complex 3 subunit mu 1)
- AP1S1 (adaptor related protein complex 1 subunit sigma 1)
- CADPS (calcium dependent secretion activator)
- ABCA12 (ATP binding cassette subfamily A member 12)
- F1N380
- AP1G2 (adaptor related protein complex 1 subunit gamma 2)
- HIP1R (huntingtin interacting protein 1 related)
- ARHGAP21 (Rho GTPase activating protein 21)
- HIP1 (huntingtin interacting protein 1)
- TNK2 (tyrosine kinase non receptor 2)
- AQP11 (aquaporin 11)
- ATP6AP1L (ATPase H+ transporting accessory protein 1 like)
- CAMKV (CaM kinase like vesicle associated)
- AP1S3 (adaptor related protein complex 1 subunit sigma 3)
- CHMP4A (charged multivesicular body protein 4A)
- AP3M2 (adaptor related protein complex 3 subunit mu 2)
- HTT (huntingtin)
- DTNBP1 (dystrobrevin binding protein 1)
- GRIN2A (glutamate ionotropic receptor NMDA type subunit 2A)
- RAP2A (RAP2A, member of RAS oncogene family)
- AP1S2 (adaptor related protein complex 1 subunit sigma 2)
- SLC32A1 (solute carrier family 32 member 1)
- ZDHHC13 (zinc finger DHHC-type palmitoyltransferase 13)
- SNX33 (sorting nexin 33)
- NCSTN (nicastrin)
- TAOK2 (TAO kinase 2)
- AP3S2 (adaptor related protein complex 3 subunit sigma 2)
- FLRT1 (fibronectin leucine rich transmembrane protein 1)
- SPIRE2 (spire type actin nucleation factor 2)
- RAB4B (RAB4B, member RAS oncogene family)
- SNX5 (sorting nexin 5)
- MARCHF3 (membrane associated ring-CH-type finger 3)
- SNX24 (sorting nexin 24)
- KCNQ1 (potassium voltage-gated channel subfamily Q member 1)
- BAIAP2L2 (BAR/IMD domain containing adaptor protein 2 like 2)
- RAP2C (RAP2C, member of RAS oncogene family)
- MREG (melanoregulin)
- AP3S1 (adaptor related protein complex 3 subunit sigma 1)
- FZD6 (frizzled class receptor 6)
- SLC30A1 (solute carrier family 30 member 1)
- YKT6 (YKT6 v-SNARE homolog)
- CLTA (clathrin light chain A)

Genes annotated directly: located in, ISS; IEA (27):
AQP2, BACE1, CLIC4, CYB561D2, DSE, GABARAPL1, GABRA1, GABRB2, GABRG2, GDE1, GPR18, LAMP5, MARCHF8, MPEG1, NMNAT2, NSG2, PDE6D, PKD2, RAB11A, RAB21, RAB39B, SAYSD1, SLC2A4, SLC39A13, SMAGP,
SYNGR2, TBC1D24

GO term: cytoplasmic vesicle membrane
The lipid bilayer surrounding a cytoplasmic vesicle.
Identifier: GO:0030659
Parent terms: is a vesicle membrane; part of cytoplasmic vesicle
Child terms with annotated genes: inner acrosomal membrane (8); outer acrosomal membrane (3); endosome membrane (384); transport vesicle membrane (152); Golgi-associated vesicle membrane (38); coated vesicle membrane (94); endocytic vesicle membrane (53); secretory granule membrane (65); pigment granule membrane (16); rod photoreceptor disc membrane (3); STING complex (1)
